Organism: Homo sapiens
Source: miEAA, GO Annotations indirect mature

microRNAs (9):
- hsa-miR-570-3p
- hsa-miR-3151-3p
- hsa-miR-4305
- hsa-miR-200a-5p
- hsa-miR-200b-5p
- hsa-miR-640
- hsa-miR-3156-5p
- hsa-miR-4777-3p
- hsa-miR-8485

microRNA set: propanoate transmembrane transport (GO:0015730)
